Organism: Gallus gallus
Source: Gene Ontology annotations
Aspect: biological process
Further genes annotated only to more specific terms: 554
Evidence codes: IEA electronic annotation

Genes annotated directly: involved in, IEA (10):
- ADD1 (adducin 1)
- BMP4 (bone morphogenetic protein 4)
- BMP7 (bone morphogenetic protein 7)
- BMPR2 (bone morphogenetic protein receptor type 2)
- CYR61 (cysteine rich angiogenic inducer 61)
- LOC395991 (crescent)
- PIK3CD (phosphatidylinositol-4,5-bisphosphate 3-kinase catalytic subunit delta)
- RUNX1 (runt-related transcription factor 1)
- SFRP1 (secreted frizzled related protein 1)
- ZBTB32 (zinc finger and BTB domain containing 32)

GO term: regulation of multicellular organismal development
Any process that modulates the frequency, rate or extent of multicellular organismal development.
Identifier: GO:2000026
Parent terms: is a regulation of developmental process; is a regulation of multicellular organismal process
Regulates: regulates multicellular organism development
Child terms with annotated genes: regulation of epithelial cell differentiation (66); regulation of skeletal muscle tissue regeneration (6); regulation of embryonic development (36); regulation of hair follicle development (1); regulation of nervous system development (150); regulation of heart growth (17); regulation of cartilage development (31); regulation of biomineral tissue development (42); regulation of vasculature development (140); regulation of bone development (6); regulation of hemopoiesis (136); regulation of epithelial tube formation (6); regulation of female gonad development (6)
